microRNA set: siderophore biosynthetic process (GO:0019290)
Species: Homo sapiens
Database: miEAA, GO Annotations indirect mature

microRNAs (4):
- hsa-miR-21-5p
- hsa-miR-346
- hsa-miR-375-3p
- hsa-miR-766-3p
